Organism: Homo sapiens
Source: miEAA, miRPathDB GO Cellular component mature

microRNAs (2):
- hsa-miR-16-5p
- hsa-miR-34a-5p

microRNA set: clathrin coat of coated pit
